# amidinotransferase activity (GO:0015067)

Organism: Homo sapiens
Source: miEAA, GO Annotations indirect mature

microRNAs (49):
- hsa-miR-567
- hsa-let-7a-5p
- hsa-let-7d-5p
- hsa-miR-4257
- hsa-miR-3677-5p
- hsa-let-7g-5p
- hsa-miR-548am-3p
- hsa-miR-6809-3p
- hsa-let-7f-5p
- hsa-let-7e-5p
- hsa-miR-6831-5p
- hsa-miR-548x-3p
- hsa-miR-3926
- hsa-miR-4500
- hsa-miR-155-5p
- hsa-miR-548j-3p
- hsa-miR-4460
- hsa-miR-126-5p
- hsa-miR-4263
- hsa-miR-4480
- hsa-miR-8069
- hsa-miR-548aj-3p
- hsa-miR-548aq-3p
- hsa-miR-548ae-3p
- hsa-let-7b-5p
- hsa-miR-1264
- hsa-miR-4768-5p
- hsa-miR-548z
- hsa-miR-548ac
- hsa-miR-215-5p
- hsa-miR-548d-3p
- hsa-miR-6845-3p
- hsa-let-7i-5p
- hsa-miR-192-5p
- hsa-miR-4727-3p
- hsa-miR-6830-3p
- hsa-miR-548h-3p
- hsa-miR-297
- hsa-miR-6833-3p
- hsa-miR-3184-3p
- hsa-miR-944
- hsa-miR-98-5p
- hsa-let-7c-5p
- hsa-miR-4458
- hsa-miR-3927-3p
- hsa-miR-548s
- hsa-miR-548bb-3p
- hsa-miR-6873-3p
- hsa-miR-548ah-3p
